# DLCT6b_105, allen brain

Organism: Homo sapiens
Source: Human Reference Atlas ASCT+B tables
Organ: allen brain
References: Siletti, Kimberly et al. 2022. "Transcriptomic diversity of cell types across the adult human brain." bioRxiv. https://doi.org/10.1101/2022.10.12.511898; https://doi.org/10.1101/2022.10.12.511898

Gene markers (3):
CCN2, LINC01680, RP4-736H5.3

Located in: gray matter of forebrain
